Organism: Sus scrofa
Source: Gene Ontology annotations
Aspect: cellular component
Evidence codes: IEA electronic annotation

Genes annotated directly (2):
- ANP32E (acidic nuclear phosphoprotein 32 family member E): is active in, IEA
- MKLN1 (muskelin 1): is active in, IEA

Further genes annotated to more specific terms (1):
GRIPAP1

GO term: postsynaptic endosome membrane
The lipid bilayer surrounding a postsynaptic endosome.
Identifier: GO:0098895
Parent terms: is a endosome membrane; part of postsynaptic endosome
Child terms with annotated genes: postsynaptic early endosome membrane (1); extrinsic component of postsynaptic endosome membrane (1)
